AURKB human kinase ARCHS4 coexpression
Homo sapiens, Enrichr library ARCHS4 Kinases Coexp

Set type: genes whose expression correlates most with the named gene across public RNA-seq samples
Resource: http://amp.pharm.mssm.edu/archs4

Genes (299):
AC005307.3, ACTL6A, AHCY, ANLN, ARHGAP11A, ARHGEF39, ASPM, ATIC, AURKA, BANF1, BARD1, BIRC5, BRIX1, BUB1, BUB1B, BUB3, C1QBP, CCDC86, CCNA2, CCNB1, CCNB2, CCNF, CCT3, CCT4, CCT5,
CCT6A, CCT7, CCT8, CDC123, CDC25A, CDC25C, CDC45, CDC6, CDCA2, CDCA3, CDCA4, CDCA5, CDCA8, CDK1, CDKN3, CDT1, CENPA, CENPE, CENPF, CENPM, CENPN, CENPO, CENPU, CEP55, CHAF1A,
CIP2A, CKAP2, CKAP2L, CKAP5, CKS1B, CKS2, CLSPN, CSE1L, CTPS1, DDIAS, DDX39A, DEK, DEPDC1, DEPDC1B, DGCR8, DHFR, DIAPH3, DKC1, DLGAP5, DNAJC9, DSCC1, DTYMK, ECT2, EIF3I, EIF5A,
ERCC6L, ESPL1, EXO1, FANCA, FANCG, FANCI, FBXO5, FEN1, FOXM1, G3BP1, GART, GINS1, GINS2, GLO1, GMNN, GPATCH4, GTSE1, H2AX, H2AZ1, HASPIN, HELLS, HJURP, HMGB1, HMGB2, HMGB3,
HMGN2, HMMR, HNRNPA1, HNRNPA2B1, HNRNPAB, HNRNPC, HNRNPF, HNRNPR, HSPD1, IGF2BP1, ILF2, IMPDH2, INCENP, IQGAP3, KIF11, KIF14, KIF15, KIF18B, KIF20A, KIF20B, KIF22, KIF23, KIF2C, KIF4A, KIFC1,
KNOP1, KNSTRN, KPNA2, LDHB, LMNB1, LMNB2, LRR1, LSM4, MAD2L1, MAD2L2, MAGOH, MASTL, MCM10, MCM2, MCM3, MCM4, MCM6, MCM7, MDC1, MELK, MGME1, MIS18A, MIS18BP1, MKI67, MND1,
MRPL12, MRPL37, MRPL51, MRTO4, MSH2, MTFR2, MYBL2, MZT1, NASP, NCAPD2, NCAPG, NCAPG2, NCAPH, NDC80, NEK2, NEMP1, NHP2, NME1, NME2, NONO, NPM1, NUF2, NUP205, NUP37, NUP62,
NUSAP1, OIP5, ORC1, PA2G4, PAICS, PARP1, PARPBP, PBK, PCLAF, PCNA, PHB1, PHGDH, PIMREG, PKMYT1, PLK1, PLK4, POC1A, POLD2, POP7, PPIA, PPIL1, PRC1, PRDX1, PRMT1, PRMT5,
PRR11, PSMA4, PSMB2, PSMB5, PSMC3, PSMD11, PSMD14, PSRC1, PTBP1, PTTG1, RACGAP1, RAD51AP1, RAD54B, RAD54L, RAN, RANBP1, RBMX, RCC1, RCC2, RFC2, RFC3, RFC4, RFC5, RFWD3, RNASEH2A,
RNF26, RRM1, RRM2, RRP1B, RUMY1, RUMY2, RUMY3, RUMY4, RUVBL1, SACK1D, SAE1, SALL4, SAPCD2, SEPHS1, SERBP1, SF3A3, SGO1, SGO2, SHCBP1, SHMT2, SINHCAF, SIVA1, SKA3, SLC16A1, SMC2,
SMC4, SNRNP25, SNRPA, SNRPA1, SNRPB, SNRPC, SNRPD2, SNRPD3, SNRPF, SNRPG, SPAG5, SPC24, SPDL1, SRSF7, SSBP1, SSRP1, STIL, STIP1, STOML2, SUPT16H, TACC3, TCF19, TCOF1, TICRR, TIMELESS,
TK1, TMPO, TOP2A, TPI1, TPX2, TRAIP, TRIM59, TRIP13, TROAP, TSR1, TTK, TUBA1B, TUBB, TUBB4B, TUBG1, TYMS, UBE2C, UBE2S, UBE2T, VRK1, WDHD1, XRCC5, XRCC6, ZWINT
